# PLK2 (polo like kinase 2)

Organism: Homo sapiens
Source: KEA3, mentha library
Content: binding partners from mentha

Interacting proteins (47):
- ALAD (aminolevulinate dehydratase)
- ANKRD28 (ankyrin repeat domain 28)
- ANKRD44 (ankyrin repeat domain 44)
- APP (amyloid beta precursor protein)
- CASK (calcium/calmodulin dependent serine protein kinase)
- CCDC12 (coiled-coil domain containing 12)
- CDC20B (cell division cycle 20B)
- CENPU (centromere protein U)
- CIB1 (calcium and integrin binding 1)
- CPA4 (carboxypeptidase A4)
- CPAP (centrosome assembly and centriole elongation protein)
- CSTF1 (cleavage stimulation factor subunit 1)
- CTSV (cathepsin V)
- CTSZ (cathepsin Z)
- DLGAP4 (DLG associated protein 4)
- DNTTIP1 (deoxynucleotidyltransferase terminal interacting protein 1)
- EEF1A2 (eukaryotic translation elongation factor 1 alpha 2)
- EIF5B (eukaryotic translation initiation factor 5B)
- ELP1 (elongator acetyltransferase complex subunit 1)
- FGD6 (FYVE, RhoGEF and PH domain containing 6)
- FXR1 (FMR1 autosomal homolog 1)
- IRGQ (immunity related GTPase Q)
- ITPR1 (inositol 1,4,5-trisphosphate receptor type 1)
- KLK7 (kallikrein related peptidase 7)
- LENG1 (leukocyte receptor cluster member 1)
- MFN1 (mitofusin 1)
- MPP3 (MAGUK p55 scaffold protein 3)
- MYO18A (myosin XVIIIA)
- NEDD4 (NEDD4 E3 ubiquitin protein ligase)
- PAK2 (p21 (RAC1) activated kinase 2)
- PCGF5 (polycomb group ring finger 5)
- PLK1 (polo like kinase 1)
- POF1B (POF1B actin binding protein)
- RABL6 (RAB, member RAS oncogene family like 6)
- RNASE7 (ribonuclease A family member 7)
- RTN4IP1 (reticulon 4 interacting protein 1)
- SAR1B (secretion associated Ras related GTPase 1B)
- SDR9C7 (short chain dehydrogenase/reductase family 9C member 7)
- SERPINA1 (serpin family A member 1)
- SERPINA12 (serpin family A member 12)
- SERPINB7 (serpin family B member 7)
- SNCA (synuclein alpha)
- SUGP1 (SURP and G-patch domain containing 1)
- TAF8 (TATA-box binding protein associated factor 8)
- THRAP3 (thyroid hormone receptor associated protein 3)
- UNK (unk zinc finger)
- XPO1 (exportin 1)
